Organism: Homo sapiens
Source: CellMarker 2.0
Tissue: Bladder
Condition: Muscle-invasive bladder cancer

Marker genes (1):
- CD8A (CD8 subunit alpha): reported as CD8; experiment (PMID 35145509)

Cell type: Cytotoxic T cell, Bladder, Muscle-invasive bladder cancer
Cell Ontology: CL:0000910
Papers: Molecular, Immunological, and Clinical Features Associated With Lymphoid Neogenesis in Muscle Invasive Bladder Cancer. Frontiers in immunology 2022 (PMID 35145509)
